Organism: Homo sapiens
Source: Harmonizome dataset HPO Gene-Disease Associations
Set type: phenotype
Association: gene-phenotype associations by mapping disease genes to disease phenotypes
Measurement: association by data aggregation

Genes (158):
AAAS ABCB6 ACTB ACTG1 ADAMTSL4 ADAR AHI1 AKT1 ALDH1A3 ALG2 ALG3 ALX1 ALX3 ANK1 ARL13B ATOH7 B3GALNT2 B3GLCT B3GNT1 B9D1 BCOR BMP4 C12orf57 CASK CC2D2A
CCDC22 CCNQ CEP290 CEP41 CHD7 CHN1 CLDN19 COL4A1 CPLANE1 CREBBP CRPPA CRYAA CRYBA4 CRYBB1 CRYBB2 CRYGC CRYGD CSPP1 DDX11 DHCR7 DHODH DPYD ERF ESCO2 FAM111A
FBN1 FGF3 FGFR2 FKRP FKTN FLNA FRAS1 FREM1 FREM2 GDF3 GDF6 GJA8 GMPPA GNAQ GRIP1 HCCS HHAT HMX1 HRAS IFIH1 IGBP1 INPP5E KCTD1 KDM6A KIF7
KIFBP KMT2D KRAS LARGE1 LETM1 LRP2 MAF MBTPS2 MKS1 NAA10 NELFA NIPBL NMNAT1 NOTCH2 NPHP1 NSD2 OFD1 OTX2 PAX2 PAX6 PDE6D PIGL POLR1C POLR1D POMGNT1
POMGNT2 POMK POMT1 POMT2 PORCN PQBP1 PTCH1 PTCH2 PTEN PUF60 RAB18 RAB3GAP1 RAB3GAP2 RB1 RIPK4 RNASEH2A RNASEH2B RNASEH2C RPGRIP1L RS1 RXYLT1 SALL1 SALL2 SALL4 SAMHD1
SEMA3E SF3B4 SH2B1 SHH SIX6 SOX2 SPECC1L SRD5A3 SUFU TBC1D20 TBX22 TCOF1 TCTN1 TCTN2 TCTN3 TENM3 TFAP2A TMEM114 TMEM138 TMEM216 TMEM231 TMEM237 TMEM67 TREX1 TSC1
TSC2 VPS13B VSX2 WASHC5 WNT3 YAP1 ZEB2 ZNF423

Gene list: coloboma
An eye disease characterized by missing pieces of tissue in structures that form the eye, such as the iris, retina, choroid or optic disc. (Human Disease Ontology, DOID_12270)
Link: http://compbio.charite.de/hpoweb/showterm?id=HP:0000589
